protein phosphatase activator activity
Xenopus laevis, Gene Ontology annotations

Binds to and increases the activity of a protein phosphatase.

Identifier: GO:0072542
Parent terms: is a phosphatase activator activity; is a protein phosphatase regulator activity
Aspect: molecular function
Evidence codes: IEA electronic annotation; ISS sequence or structural similarity

Genes annotated directly (2):
- phactr4.L (phosphatase and actin regulator 4 L homeolog): enables, ISS; IEA
- phactr4.S (phosphatase and actin regulator 4 S homeolog): enables, ISS; IEA
